Organism: Gallus gallus
Source: Gene Ontology annotations
Aspect: biological process
Evidence codes: IBA biological aspect of ancestor; IEA electronic annotation

Genes annotated directly (2):
- LARS (leucyl-tRNA synthetase): involved in, IEA
- QARS: involved in, IEA; IBA

GO term: glutaminyl-tRNA aminoacylation
The process of coupling glutamine to glutaminyl-tRNA, catalyzed by glutaminyl-tRNA synthetase. The glutaminyl-tRNA synthetase is a class-I synthetase. The activated amino acid is transferred to the 2'-OH group of a glutamine-accetping tRNA. The 2'-O-aminoacyl-tRNA will ultimately migrate to the 3' position via transesterification.
Identifier: GO:0006425
Parent terms: is a tRNA aminoacylation for protein translation
